KSRP (KHSRP) binds and destabilizes mRNA
Rattus norvegicus, Reactome, Enrichment Map gene sets

Identifier: 10185675
Note: members projected from human orthologs

Genes (15):
- Akt1 (AKT serine/threonine kinase 1)
- Dcp2 (decapping mRNA 2)
- Dis3 (DIS3 exosome endoribonuclease and 3'-5' exoribonuclease)
- Exosc1 (exosome component 1)
- Exosc2 (exosome component 2)
- Exosc3 (exosome component 3)
- Exosc4 (exosome component 4)
- Exosc5 (exosome component 5)
- Exosc6 (exosome component 6)
- Exosc7 (exosome component 7)
- Exosc8 (exosome component 8)
- Exosc9 (exosome component 9)
- Khsrp (KH-type splicing regulatory protein)
- Parn (poly(A)-specific ribonuclease)
- Ywhaz (tyrosine 3-monooxygenase/tryptophan 5-monooxygenase activation protein, zeta)
